Organism: Mus musculus
Source: miEAA, miRTarBase mature

microRNAs (2):
mmu-miR-26a-5p, mmu-miR-340-5p

microRNA set: Purg
